GO term: regulation of G2/M transition of mitotic cell cycle
Species: Danio rerio
Database: Gene Ontology annotations
Description: Any signaling pathway that modulates the activity of a cell cycle cyclin-dependent protein kinase to modulate the switch from G2 phase to M phase of the mitotic cell cycle.
Identifier: GO:0010389
Synonyms: regulation of mitotic entry
Parent terms: is a regulation of mitotic cell cycle phase transition; is a regulation of cell cycle G2/M phase transition
Regulates: regulates G2/M transition of mitotic cell cycle
Child terms with annotated genes: positive regulation of G2/M transition of mitotic cell cycle (4); negative regulation of G2/M transition of mitotic cell cycle (24)
Aspect: biological process
Evidence codes: IBA biological aspect of ancestor; IMP mutant phenotype

Genes annotated directly (5):
- atm (ATM serine/threonine kinase): acts upstream of or within, IMP PMID:22986406
- cdc25b (cell division cycle 25B): acts upstream of or within, IMP PMID:22986406
- cdc25d (cell division cycle 25 homolog d): acts upstream of or within, IMP PMID:22986406
- cenpf (centromere protein F): involved in, IBA
- si:dkeyp-115e12.6 (si:dkeyp-115e12.6): involved in, IBA

Further genes annotated to more specific terms (26):
- miip (migration and invasion inhibitory protein)
- wee1 (WEE1 G2 checkpoint kinase)
- nabp2 (nucleic acid binding protein 2)
- babam2 (BRISC and BRCA1 A complex member 2)
- rad17 (RAD17 checkpoint clamp loader component)
- ticrr (TopBP1-interacting, checkpoint, and replication regulator)
- nabp1a (nucleic acid binding protein 1a)
- fbxo5 (F-box protein 5)
- aven (apoptosis and caspase activation inhibitor)
- babam1 (BRISC and BRCA1 A complex member 1)
- nbn (nibrin)
- gpr132b (G protein-coupled receptor 132b)
- mre11a (MRE11 homolog A, double strand break repair nuclease)
- znf830 (zinc finger protein 830)
- ccnd1 (cyclin D1)
- gpr132a (G protein-coupled receptor 132a)
- topbp1 (DNA topoisomerase II binding protein 1)
- mrnip (MRN complex interacting protein)
- chfr (checkpoint with forkhead and ring finger domains, E3 ubiquitin protein ligase)
- abraxas1 (abraxas 1, BRCA1 A complex subunit)
- dtl (denticleless E3 ubiquitin protein ligase adapter)
- ints3 (integrator complex subunit 3)
- chmp4bb (charged multivesicular body protein 4Bb)
- pdik1l (PDLIM1 interacting kinase 1 like)
- chek1 (checkpoint kinase 1)
- aurkb (aurora kinase B)
